Organism: Xenopus laevis
Source: Alliance of Genome Resources disease annotations
Evidence codes: IEA electronic annotation

Associated genes (2):
- tbx21.L (T-box 21 L homeolog): implicated via orthology, IEA based on TBX21 (Hsa)
- tbx21.S (T-box 21 S homeolog): implicated via orthology, IEA based on TBX21 (Hsa)

Disease: immunodeficiency 88
A primary immunodeficiency disease that is characterized by the development of disseminated mycobacterial disease following vaccination with BCG and that has material basis in homozygous mutation in the TBX21 gene on chromosome 17q21.
Identifier: DOID:0061058
Synonyms: IMD88; immunodeficiency 88, mycobacteriosis, autosomal recessive
Parent terms: is a autosomal recessive disease; is a primary immunodeficiency disease; is a Mycobacterium Infections
